# PMC3601079 F3

Organism: Homo sapiens
Source: Enrichr library PFOCR Pathways 2023
Set type: genes read from a pathway figure of a published paper
Resource: https://pfocr.wikipathways.org/

Genes (14):
FOS, BAD, JUN, TGFBR1, APC, CASP9, BAX, GSK3B, SMAD4, SMAD2, DCC, SMAD3, RALGDS, CASP3

Study: PMC3601079
